Organism: Homo sapiens
Source: GTRD 20.06 (part 2 of 7)
Method: at least one ChIP-seq meta-cluster of the factor in the promoter, -1000 to +100 bp from the transcription start site

Bound genes, continued:
ELMOD3, KLHL17, MYLK3, SNAP25-AS1, RBMS2, PPP2R5C, CNKSR3, STAG3L1, AC011840.3, LINC02538, SLC35D3, MIR8064, TPRG1L, MGAT1, CCDC126, FSCN3, ZNF326, CBFB, APLP2, AC112907.1, FSD1L, ANKRD13C, OAF, ZBBX, IFFO2,
AC005479.2, ENSG00000224465, ENSG00000249240, GAS6, RPL5P14, RNASE2, SLC35A4, AGAP2, DNAH17, HMCN2, LINC01864, ZRANB3, RNF38, HEATR5A-DT, SALL4, DOT1L, MTA1-DT, ADIPOQ, PPM1F, ENSG00000243024, CTSH, ENSG00000224361, CLDN1, VGF, THNSL1,
ENSG00000269590, CFAP36, RAB8B, ENSG00000279069, NAMPT-AS1, ENSG00000254483, NUS1, MTUS2, SMG1P1, RBMX, HMGN1P12, OSMR, NOAZFP, CCNO-DT, IGHMBP2, LOC100130801, LYRM2, ENSG00000280022, NELFB, KCNJ16, AP003174.1, HLTF, PTP4A2, NBPF19, ZFP64,
SMAD7, COCH-AS1, ENSG00000233730, TRIM9, SS18L1, CTB-30L5.1, ENSG00000246095, EXOC1, TIMM10, ACAA2, MIR23B, MIR641, RNU6-896P, PHF14, ENSG00000267268, TPGS1, SLC25A20, TUBD1, ENSG00000228323, B4GALT4, LPCAT3, GRINA, AC009630.2, EOLA1-DT, MCTP1,
AL450992.1, CEP170B, RNA5SP334, ARHGEF39, CCDC170, OXER1, SLC44A2, GABPB2, LOC100129434, TOP2A, TMEM270, PLGRKT, PPIF, C2, KDM2B, AL035696.1, LOC124900346, PLEKHB2, NR2C2AP, POLR1B, GAS1, KC877392.1, NAA35, AC092117.1, KMT5C,
GRHPR, RBSN, SCRT2, ENSG00000204055, WFIKKN2, GNRHR2, ENSG00000236107, SELENOI, RPSAP43, LOC124906339, AC026585.1, DPH1, TUBB6, CTCF, CENPBD1P, DPCD, COA6-AS1, UBE3D, CIMIP6, ENSG00000265342, KCNK1, KIN, SLCO5A1-AS1, ENSG00000261779, NOX5,
ENSG00000229931, TM2D3, YBEY, HYPK, ENSG00000248162, RGMB, RPS23, AC009570.1, SLC39A9, MRPS6, AC004691.1, PMF1, ENSG00000260927, ENSG00000254314, LINC01581, MRPS5, MKRN3, ENSG00000103472, RPL36A-HNRNPH2, IRAG2, FABP5, CACNA1H, ASTN1, MRPL38, VPS35L,
H2BC9, YTHDC2, ENSG00000235513, CD2BP2, KCMF1, DOCK11, ENSG00000266929, PLA2G4E-AS1, PDGFB, EFNB2, NADK2, RNU7-27P, ENSG00000228917, COG4, CD81, CD22, B4GAT1, MAP7, MAP4K2, ING2, ARAP1, DNAH6, SKIC3, POLR1F, ZNF408,
RNU7-73P, SPPL3, KLHL20, COMMD6, AC079174.1, NEURL3, SIAE, DUSP6, SNORD15A, PHIP, ANKRD36, PABIR3, CFH, DLX2-DT, NRG2, AFMID, HLA-DMB, NUTF2, TNS4, DDB1, METAP1D, AP001437.1, MIR5708, ENSG00000272556, ENSG00000230438,
ENSG00000261514, ENSG00000249898, MIR3679, ENSG00000237879, OLR1, ENSG00000272969, DCP1B, AC007881.3, ATP6V1H, RNFT1, EPHA1, LOC105370489, INPP5A, AC090115.1, STX11, TPT1, TM7SF2, KRI1, CNN3, AP000786.1, SLC25A29, ALK, DRG1, MYBPC1, ENSG00000263627,
MSI1, ANP32E, RNU6-445P, IFI35, CPQ, AL359258.2, GNL3, FAM156A, IGFBP4, MED30, ZNF778, ATP5F1A, ENSG00000231276, CERS4, SALRNA2, AASDH, KRTAP10-5, AC005703.1, AL596244.1, ZNF660, RNF4, BUD23, ENSG00000224086, UHRF1, RNU7-140P,
ENSG00000280166, ZBP1, THRAP3, HTT, NQO2-AS1, MARCHF7, ATPSCKMT, MAPK1IP1L, DCAF10, SRSF8, TSNAXIP1, VHL, ERAP2, FAM120A, MUC1, XAF1, RNU7-79P, CD180, MIR4503, NEURL2, TBC1D10C, MTCO3P47, SEPTIN7P2, ENSG00000283246, CD68,
CSGALNACT1, RICTOR, TSC2, ENSG00000271361, PORCN-DT, MRPL50, ENSG00000236751, TMEM259, COA8, ENSG00000280265, TEN1, HSP90AA1, ENSG00000248861, RNU6-20P, SYNGR2, ENSG00000281808, RTF1, TRAJ14, GALM, CCDC69, SMARCC1, AC005785.1, AC005332.1, COL5A1, ZNF549,
ZNF23, CARMIL2, SLF2, PRKRIP1, DDX4, CD101-AS1, PCOLCE-AS1, CYB5R3, CHIT1, RENBP, SPECC1L, MPC2, PYCR1, ENSG00000255136, KANSL1L, AC008443.4, C1orf220, CATSPER2P1, CCDC85A, SCIRT, AC009511.2, CCDC192, SLC35A1, IRAK2, LOC101929698,
MIR3180-4, MIR3195, ENSG00000280530, PITPNM2, PRUNE1, NOS3, TPM4, NOVA1, ENSG00000228704, CASP9, POPDC2, SLPI, ENSG00000234962, AC011445.1, SLC4A11, ARRDC2, METAP2, ZBTB47, DZANK1, ENSG00000248949, IGBP1, AC016405.2, CRK, BCL2L12, ENSG00000273432,
ENSG00000262660, RN7SL30P, BAP1, ZCCHC17, RNF167, CTSV, MDK, SERP1, PIM1, BX284668.6, CAPN8, ENSG00000177822, PSTPIP1, GUSBP5, B3GALT2, ENSG00000232725, TEAD1, THOC6, AC019254.2, WDR45, GORAB-AS1, ENSG00000226964, AL162231.2, ENSG00000280132, PTENP1,
ITPK1-AS1, TRMT6, ENSG00000249590, RNVU1-4, U2AF2, CITED2, MIR4429, PHLPP1, TBATA, AC004223.2, SRSF9, DNM1, SNX10-AS1, CYBA, AC084211.1, SLFN13, SLC36A1, UBE2V1, LMNB1-DT, PTENP1-AS, PROX1-AS1, RNU6-438P, UFSP2, RDM1P5, DRD1,
LNX1, LOC105372209, VIRMA-DT, LMX1B, MEN1, UBE2T, ENSG00000233565, TEX30, COPS8, RBMS1, SLC2A8, CFAP99, ATP6V1A, RTCB, LOC105375344, CLINT1, MRPL52, KDM4B, KCNQ1, ZBTB26, BORCS8, PWWP2B, CCDC51, MAGEF1, NME3,
AC022007.1, PAIP2, ZNF703, MMP16, TRIM39, POU2F3, NKIRAS1, NRBF2, DDOST, NHLRC3, CCDC13, AC116337.3, GPBP1L1, PARS2, ARSG, ENSG00000253257, AL627171.1, PEX39, MRPL48, ZBTB25, CLASP2, ENSG00000178457, LINC03046, GREB1, LINC02436,
CDK5RAP2, ECI1, RN7SL346P, C4orf36, COL10A1, ENSG00000231878, CSNK1A1, UTP14A, AC005523.1, ENSG00000257622, RBM17, WDR74, NR2F1-AS1, MRPL57, SPTLC2, MELTF, HECTD1, STARD10, MAN1C1, AC007495.1, IGDCC3, ACTMAP, TCF4, MSX1, CFAP418,
TESK2, EEF1AKMT2, MYH9, MALAT1, TMEM175, AL023693.1, ENSG00000214106, GNAQ, AL450267.1, CORO1C, HAUS6, RELB, CYP24A1, KYAT3, RSPH14, ANO10, ENSG00000181227, ENSG00000275589, FEM1A, TRAJ4, SNHG4, UBB, RNF152, UNG, LIX1L,
GUK1, ECSIT, OXA1L, IKBIP, GLRX2, GRIK1-AS3, CTDSPL2, ENSG00000244199, PURA, TNFSF9, ZNF347, IRGQ, ENSG00000249673, AC009063.1, VRTN, PDXP-DT, RNA5SP371, LSM14A, MARK2P19, INPP4A, ENSG00000277188, WBP4, EZR, GON4L, TMEM245,
AL133396.2, SLC25A5, B3GNT5, AC007036.3, SPRR4, MACIR, SMARCAD1-DT, TRAC, UBE4B, GNPAT, DAP, YARS2, UQCRQ, ENSG00000254010, ODAD2, UPF1, ITM2BP1, PFAS, VPS28, LOC101929566, C6orf132, CHRM3-AS2, PODXL2, COL13A1, MEGF9,
LOC105375992, RPL23AP12, TSPOAP1-AS1, LIN37, CELSR2, ENSG00000236527, ENSG00000229212, RNVU1-34, BPNT2, PISD, RNU6-820P, MPP3, ENSG00000230530, ZNF333, LINC00452, VSTM4, AHI1, BPIFB2, ENSG00000272346, IQCC, CD99P1, ENSG00000280354, AC145285.6, ENSG00000227864, LMAN2,
RNU6-1213P, MAPK8IP1, ARSI, LZIC, PPT2, C12orf75, MIR1538, FLT1, CFAP65-AS1, TGM5, ZKSCAN2-DT, CNOT10, DEPDC5, ATP13A3, H3C11, VGLL4, HIC1, AL135923.1, ATP2A3, C14orf119, NBEAP4, ARHGAP20, MYCBPAP, CAPG, ZNF879,
PPA2, NEDD4L, ENSG00000243016, DPP8, OR7E47P, LOC101928008, GLOD4, ENSG00000268750, ACTR2, LY9, TMEM235, NKX3-1, DLL1, RNFT1-DT, RUVBL1-AS1, AC004908.2, NOSTRIN, NFX1, UFSP1, PPP4R4, FCRL6, GDPD1, SLC23A1, IGF2R, LRRC42,
CHCHD2, CRTC2, ANKRD13A, MNT, DNAJC22, THAP7, ENSG00000256417, AL592295.4, MCM2, RNPEPL1, ENSG00000255439, WDR6, PDE4DIPP6, PHPT1, PAFAH1B1, DIAPH2, CLEC4D, ZSCAN32, TTC21A, AC004895.1, LEO1, RFXAP, ENSG00000215440, ADCK1, FAM120B,
AC112219.2, SLBP, CCDC142, RUVBL2, PYGO1, MRPL18, ATPAF1, ERP29, OR13J1, RWDD3, LINC01968, LINC02906, PLEKHH1, C21orf91, SLC12A2-DT, ENSG00000227307, HVCN1, GLIPR1L1, C8orf74, SLC7A5P1, RNA5SP293, MED25, ALG1L9P, IPO7, ALDH6A1,
LINC01781, SSR1, DLEU2, AC105094.2, SRP19, SDSL, GZMOP, DCAKD, SERTAD2, ACTL6A, P4HA3, ENSG00000176124, NOTCH1, ZNF443, EXOC3, SLC68A1, WNT4, ENSG00000235595, RPL32P22, CEBPZOS, OR2T32P, KPNA7, PMS2P3, APP-DT, BHLHE40,
SOCS1, XRCC3, PYGB, NXPH4, RPL27A, OSER1, ATP5ME, GAN, GCNT2P1, ZYG11B, OXR1, ENSG00000244541, MTURN, MTHFD1L, TOMM5, RDH12, ENSG00000232603, ROS1, NFS1, ENSG00000255489, ASXL1, ZBTB45, NDST1, ENSG00000267048, CENPM,
ATP13A4, LINC00467, SPIRE2, BOD1, PRRC1, PRKAB2, AC010976.1, DNAAF2, RIF1, AL357874.2, CILK1, DLG3, CFAP107, ENSG00000279157, CLEC4E, CCDC158, ENSG00000277013, ENSG00000250634, DHX35, LMBR1L, AC010729.2, ENSG00000280304, APOBEC3B, SMCHD1, ENSG00000225885,
HHLA2, BUB3, MLYCD, PRDX4, EPOR, AC104758.5, LINC02343, ROR1, HSPD1, LOC100420580, TRIB2, ZNF517, C12orf60, TCTA, SGMS1, RHOBTB3, TMUB1, CRLF1, DTX4, CUL4A, DGCR8, HENMT1, ENSG00000275609, WDR93, ATRN,
TCP1, PHEX, RPS25P7, PPP1R12A-AS1, RUNX3, CLDN23, LRRC4, AL034548.1, ENSG00000218976, GPHRA, CIRSR, KDM5A, MIR6499, OR9G1, NIT1, SUSD6, CA2, KLF5, LOC101927143, RDH5, LINC01553, CCSER2, HMGCR, HAR1B, CCDC34,
ABCF1, CAPRIN2, LINC02658, SH3YL1, ITFG1, KNOP1, DENND1C, LSR, FRS2, ENSG00000283186, ZNF850, LINS1, CCDC61, RNF103-CHMP3, AC015813.1, DHODH, IFNGR1, NSD2, DNAJC14, TMEM266, ZNF334, SLC4A8-AS1, AC137630.3, TMCO6, CHRAC1,
MRPL9, STARD6, COG7, AP004609.3, RASAL1, NISCH, AC026691.1, SINHCAF, MED16, SEPTIN7P9, ESRP1, ENSG00000233511, SPAG16, SLAMF7, S100A1, ENSG00000279711, EHD1, RHCE, H1-0, COPG1, RABGGTA, LINC01303, ENSG00000259235, TUBA4B, VWA3A,
ZC3H12D, TSN, ANKRD17, GHET1, ENSG00000279803, KRT8P12, DHX33, DFFA, SLC22A4, NDUFA9, COA4, SLC25A24, CHD3, HSPBAP1, MIR200B, SLC38A10, NGLY1, LOC124904983, AL138767.1, PSMG4, TMEM128, CENPE, TMEM273, NEK9, MAEL,
RGS10, RN7SL525P, QDPR, SLC26A2, FNIP2, NKAIN2, NEU4, ENSG00000219891, ENSG00000267299, NDOR1, ATP10B, ANKRD28, RAB6B, ZNF669, PKD2, FGF8, AC099552.3, KRTAP29-1, GCN1, MARCHF6, LOC124903931, ENSG00000261606, ARHGAP23, KMT2A, LNPK,
LINC03023, SUSD4, EHMT2, COXFA4L3, CTSC, PIH1D2, GGA3, POMP, AC015712.1, CMAS, LRFN5, RNU5A-1, IFIH1, PSD4, LINC01767, SOX2-OT, PPM1D, LTAP1, EMP1, MAP6D1, APPBP2, ATP5PF, C5AR2, VAV2, CPXM2,
ELMO3, EPS15L1, SLC67A1, RNU6-1105P, LRP11-AS1, AL390726.4, MRPS26, RPS6KL1, TRPM7, STK38L, SEPSECS, BET1, ENSG00000255400, ENSG00000244239, ENSG00000253882, AIG1, GAK, PPP1R9A, ICAM3, CD209, GLT8D1, MSANTD1, VEGFA, LINC03019, ENSG00000263682,
ENSG00000280991, TLL2, UCK2, ENTPD7, RPL5, FAIM, SEC11C, ETNPPL, LRRC20, AC116036.2, UBL3, POTEF, RAD52, RFX7, ULBP1, TRAF4, AL023806.1, CLPB, ENSG00000259161, SENP6, MBD2, ENSG00000255093, COG6, TRMT44, TPK1,
RPS10, FXYD5, ETV3, FOSL1, FANCE, INTS4P1, LOC100271832, LINC00939, MIR670, SLC12A5, RNU2-2, ENSG00000259848, GSN, ENSG00000223734, ANXA2R-AS1, NAPEPLD, SCG5, AGK, CBR1, RMP24, PAH, ZFP30, AGPAT4-IT1, GRN, BMP2K,
NAB2, METTL2B, URM1, ATP10A, BEGAIN, ENSG00000267088, AOAH, AL109976.1, NTNG2, PROSER3, ZMAT5, TRIM37, TOM1L2, TMTC3, RPL9P17, OLFML2B, HYDIN, PGPEP1L, AMPD2, ENSG00000278592, GREB1L, AC011455.1, CNTN1, SSTR5, SMARCB1,
RPSA, COX10, AL451069.2, ASNS, LOC124904880, STOX1, IL18RAP, SCD, SNX25P1, LOC124900217, AHCYL2, CCDC117, NKIRAS2, GNL2, MYO1B, SNX18, PLEKHG6, MS4A12, LOC124901582, PLTP, ENSG00000279068, MIR3661, HP1BP3, NEURL4, TCEA1,
INAVA, ALDH9A1, LINC01091, GLMN, RNU6-1000P, AL132655.2, BFSP2, GPR148, APTX, AL355990.2, SBK1, ENSG00000271853, ENSG00000176700, AC067817.2, ENSG00000226098, C20orf203, ZNF34, CIBAR1P2, ENSG00000225979, SPICE1, DMKN, SSH1, BMP2, NEUID, ANGPTL2,
AC018558.1, AL390816.2, LOC124906712, RPS9, SNORD60, RASSF7, NBPF3, MYORG, MIR106AHG, FKBPL, ENSG00000264193, CTDSP2, GAB1, AC104662.2, MTOR, AC005920.4, ADCY2, TMED7, GGCX, TMEM63C, TMEM121B, AC005759.1, DNAJC24, GAB2, SLC35B2,
RSRC2, STAC, FHL1P1, CRMP1, GDF9, ENSG00000235035, CCDC77, ENSG00000213144, GPR50-AS1, MIA2, ATP5MJ, VPS41, PANK1-AS1, AC093496.1, P2RX1, CD69, MRPL39, RPL23, RPL36P10, TRAPPC6A, FAT1, OR51C4P, DFFB, AL359878.1, ENSG00000251325,
SMO, XIST, IL12RB1, RAB27A, RBM4, INTS10, IFTAP, PRKAG1, JMJD8, BRCC3, NDUFA9P1, PALS1, ENSG00000283549, TESK1, AKAP17A, ENSG00000266149, HACE1, PLXNA3, PGLS-DT, AHCYL1, NDNF, TMEM238, FAM86B1, LRFN4, LOC101927702,
RNMT, DHRS4-AS1, ENSG00000278952, ENSG00000234894, RIOK3, RHOBTB2, GSK3A, CYP11A1, ARMCX6, RN7SK, AC135457.1, WIPF2, NFATC2IP, LOC101927896, GPR180, COMMD3-BMI1, MALT1-AS1, AP003168.2, BPTF, MCM6, ENSG00000279767, ENSG00000242507, REX1BD, NPW, BAG6,
CHST8, SMIM7, TOP1MT, SUPT16H, AC009779.5, TXNDC12, MAP3K8, H3C10, ABL1, C6orf47, UNC13B, AQP11, MGRN1, RRAGC, ATP6V1F, ENSG00000257897, DAGLA, DSP-AS1, UQCRFS1-DT, MTHFD2L, AARSD1, SLC25A1, RHOXF1P1, ENSG00000279259, MEAF6P1,
SLC67A2, FOS, HOXA11-AS, PTK2, SLC37A4, RYR2, KCNB2, ENSG00000257415, ENSG00000269800, GIRGL, ENSG00000226048, LINC02957, AL591848.3, ENSG00000235910, KCTD20, DLX2, CDH3, ENSG00000268790, TEX15, ARHGEF16, FTL, MAP2K2, ENSG00000224614, WDR54, RNU6-378P,
ADGRG5, AC130343.2, MYO7B, ENSG00000226604, HSPA1B, FBXO27, AL357033.3, NDUFB1, NIBAN2, TRAPPC6B, AC092944.1, MIR193BHG, ENSG00000159216, DGKQ, PAICS, TRIM6-TRIM34, DNPEP-AS1, NSD3, UTP23, AC023509.3, ZNF200, NOL10, ENSG00000231916, TTC9C, TEX26-AS2,
PTPMT1, AC020891.1, CYP4F35P, SIL1, SASS6, PVT1, ENSG00000215105, ENSG00000256774, DLC1, ENSG00000260342, TPST2, AC008764.2, QSER1, REV3L, NBN, IPPK, ENSG00000260641, MASTL, RNF227, RNY3, AL031733.2, HMGN1, SULT1A1, AL512604.3, PARL,
SNORD3G, ZNF675, SNORA54, MIR2276, CDK2AP1, DPYD, MYL12-AS1, CYLD, MTA3, ENSG00000235354, AC007405.3, ZNF570, GS1-24F4.2, DCAF12, LRRC56, GMFB, EXOSC9, TNFRSF11A, LAMA4, MYO1F, AP005901.2, CCDC12, SUCLA2, ENSG00000279977, LINC01671,
ENSG00000251675, NDUFB1P2, PRNP, UACA, TKTL1, ENSG00000169093, ENSG00000264538, ENSG00000267125, RASSF5, ACOT9, SH3BP5, SNORA28, CDHR3, TNFSF15, ENSG00000149557, ZNF79, ENSG00000254091, ENSG00000258674, ZNF782, PTBP3, LONP1, ENSG00000261459, OCM, AC128687.2, YIF1A,
ENSG00000268186, RSAD2, MRPL11, BUB1, RTN4, XPOTP1, TNS2, NRG3, PRORP, MZT2A, CYTH4, ENSG00000280331, TMEM181, ENSG00000260778, ZMYND15, STOX2, TRAJ35, RTL8B, SENP8, KCNN2, MIR3124, RNU1-5P, UGT3A2, DNAAF4, SMAD4,
BMS1, AC093512.1, CCDC127, UBA1, HECA, ENSG00000259130, GOLGA7, SLC37A3, TATDN3, TREM1, GALNT7, ENSG00000214330, CENPN, KCNH8, GGH, SIMC1, EIF2AK4, PRO1804, CDK5RAP1, RC3H2, SKIC8, ARL5C, RNFT2, PTTG1, AP1M1,
MAP1B, ZNF674-AS1, AF127936.1, FYTTD1, ENSG00000233021, POLG2, THUMPD3-AS1, ITPKC, TMEM126A, SLC38A1, SLC19A2, ELAVL1, KIAA1217, AC004870.4, OIP5-AS1, MYH10, DAB2IP, MYZAP, CCDC194, THAP12, MAML3, AL354892.1, MOB4, AGR2, COX10-DT,
PREB, ENSG00000233747, ESRP2, HAL, AKAP3, MAPKAP1, ZNF367, YME1L1, PIN4, ATP2A1-AS1, GREM1-AS1, NOX1, RNU6-992P, OTUD7A, ZNF19, LINC02572, AC130371.1, ZNF789, ARL10, MIR425, RBM12B-DT, DCAF5, LSM7, SOX18, MTIF2,
LRTM2, CFAP73, CD1E, ZNRF1, IARS1, ABCC4, ENSG00000257052, STOML1, PES1, KIF13B, AC246787.2, IL6ST, STEAP3, BARD1, ZNF773, AL442638.1, AP003476.1, METTL23, GK, MTMR14, DANCR, ZNF444, PLOD3, ENSG00000263212, FKBP15,
KIAA0319L, KDM5B, C1R, FXR2, NME4, ZNF565, ENSG00000241592, LGALS8, ME3, TMEM52B, FAM20C, SP7, AL137060.3, AL118558.3, MPZL2, GPR155, LINC00910, OR2Z1, FDXACB1, CCDC107, PMAIP1, CNR2, MYOCD, SRFBP1, ENSG00000261485,
GNAI2, SLC71A3P, KLHL18, HFE, NARF-AS2, ENSG00000204709, ENSG00000254610, LATS1, DCTPP1, EFHC1, ZNF485, CSF2, LOC124900562, GARS1, PTMS, HOXD3, LYPLAL1, BMP1, MCOLN3, GBGT1, ENSG00000226032, AC007950.2, SCYL1, MAGI3, AL162386.2,
FMNL3, DIRC3, CCDC86, MAST1, OVOL2, CAV2, PLCL2, NACAP5, PIK3R2, CCDC47, JUND, NR4A1, ENSG00000260526, VTRNA2-1, WDR37, MYLIP, COX5A, DKFZP434A062, USP32, ENSG00000115239, GOT2, CTNND1, PIGT, UBASH3B, AC007563.2,
DNAJC3, ENSG00000130201, ENSG00000248996, PIRAT1, PYM1, YWHAH, HYKK, HBS1L, TCP11L2, ATG4C, MAGOHB, PACS1, TEX22, AC026523.1, AC117394.2, LOC101927511, BCAS4, ENSG00000258704, MAP9, UTP11, ROSSALIND, PELI2, SCIMP, POMT2, PAMR1,
ENSG00000229204, CALR, PSRC1, LINC02016, AC080013.5, ZNF213-AS1, CEP135, ABCC12, SAA1, SH3BGRL2, ATAD1, TERF1, ZNF432, ZNF596, ARHGAP27, PSG11, C2CD4C, WDFY3-AS2, SPSB4, B3GAT1, SCYL2, AL080276.2, RPL22, P3H4, ENSG00000262728,
DARS1-AS1, AC005609.4, ENSG00000196951, AC135050.5, LSS, ENSG00000249881, TRDJ2, ZNF234, TRIM56, SH3PXD2A-AS1, PTPN4, SLC46A1, UBE2Q2P1, HCCS, SPR, HBA1, ILKAP, CDK6-AS1, ENSG00000257065, AWAT1, SHROOM3, NUP88, ARFGEF1-DT, TMED3, AL121612.1,
DNM3, MRPL51, OAZ1, ATP6V1E1, IGHD4-11, RNA5SP124, FAM221A, TGIF2-RAB5IF, ENSG00000225727, GUSBP11, PKIA, SRGN, B4GALT1-AS1, AL359711.2, CCT5, LMTK1, BCL3, NDRG2, ENSG00000230212, CH25H, CFAP206, ENSG00000224069, NEDD9, ENSG00000203497, AP4S1,
ENSG00000252839, ZNF133, ENSG00000273030, CSTF2T, MED20, SLC9A8, EAF1, SGPP2, SNORD43, XRCC5, LOC105372441, ENSG00000214973, LRWD1, UQCC5, LOC124906377, REL-DT, CNP, CEP44, LINC00964, DNAJC3-DT, AC108463.2, PHF8, ENSG00000258569, ENSG00000267047, EEF1DP5,
IGKV2-24, PIGC, CFAP410, SLC18A1, NSUN7, ENSG00000279581, CATSPERQ, MMP13, TLCD3A, CYP4B1, KDM4D, RNPEP, YAP1, NEK11, AL158835.2, AP003100.1, MEIS1, RSF1, UBXN10, SAMD8, ENSG00000230641, CCDC169-SOHLH2, RALGAPA1, LRRC27, CCNB3,
TMEM187, MUL1, SLC4A1AP, RPL27, B3GALT4, SP6, SP2, VASN, ENSG00000214439, ERFE, DCLRE1A, MYO9B, EXO5, MRPS2, ENSG00000234336, ENSG00000258033, PODNL1, ENSG00000256742, EXTL3, RPRD1B, ENSG00000254979, AC063962.1, ENSG00000237118, GAS2L1, ENSG00000260249,
GRK4, GAD1, CUL1, ELOC, LOC124900517, SRP68, TRPV3, MAP4K4, LOC124900291, AC100861.2, ENSG00000225193, FCHSD2, ZNF146, KRTAP5-14P, GFUS, ENSG00000180071, CERT1, ITGAX, ADRA1B, LINC02377, OCRL, ASB2, RNPS1, WASHC2A, ENSG00000111671,
DPF2, VILL, ING2-DT, AKAP1, RPL32P27, BTK, NACA, SOCS2, BRINP3-DT, ENSG00000249820, EVPL, C1orf74, COPE, SMIM14-DT, FAM234A, RCOR2, MTA2, PCSK4, MIR4449, RTTN, AC078850.2, GPAT4, FSTL1, TOB1-AS1, ZNF165,
AC079336.1, PCBP1-AS1, NCBP2AS2, ENSG00000269646, KCNS1, NORAD, FGFR1, ITK, RPS10P3, ENSG00000259132, ENSG00000262703, ZNF213, ABCB7, TARS2, ENSG00000254791, AP000350.5, SLC71A2, HEY1, CRYBB3, SUMO1, ARSA, RNU6-853P, ERO1B, SORBS3, ACP2,
CSNK1G1, DENND2C, FZD9, TCERG1, SIRT3, COX11, ENSG00000268133, WDR73, NDUFS6, KIF17, KIAA1328, DVL2, AGPS-DT, NFE2L3, ENSG00000260148, MIB1, DPH3, ENSG00000225039, MPRIP, WDHD1, CFAP418-AS1, SMAD6, GSPT2, SDC2, NPAS3,
WEE2-AS1, TEKT4, DUSP12, EFHB, ENSG00000273184, LYRM9, DNAJC30, DTWD1, ZNF366, SACK1G, GOLGA7B-DT, OR4D10, BAIAP2L1, ENSG00000261553, QRSL1, AC064836.3, ENSG00000264300, TRPV6, ENSG00000269961, RPS8, ZNF45, RECQL5, NUTM1, ENSG00000280221, MIR5583-1,
CPNE5, LMO4, ENSG00000215515, AURKA, DOP1B, BCDIN3D-AS1, SIAH2, ENSG00000275395, SPTSSB, POLR2J3-UPK3BL2, VPS18, P2RY14, AP001160.3, DCLRE1B, STON1, DTX2, LINC00463, SGSM1, PLBD2, ALKBH3, ENSG00000238058, ARSB, PSMC1, BMP3, NEIL1,
ZKSCAN5, MTCP1, SNORD46, PIGV, ENSG00000277500, ZNF674, ENSG00000261810, SPOP, AP002433.1, AC244453.2, CPNE7, ADNP, POLG-DT, AL050403.2, MPV17L2, RMI1, ENSG00000232065, CECR2, RPL29, CXXC4, ENSG00000236409, FAM162A, CD44, RNU6-97P, THAP9-AS1,
ZNF562, TOMM40L, RAPGEF3, SNHG7, NOS1AP, ZNF579, TICRR, CRYBA2, TRO, L3HYPDH, ENSG00000228616, LOC102724023, RCL1, ACTA2, DCAF7, KDM8, NRAV, MKLN1, ENSG00000254100, ENSG00000237380, AC016027.1, RNF138P2, PLEKHO2, GCSH, VPS50,
PHF20L1, AC005154.4, ATP8A2P2, SQLE, XAGE5, LRRC47, HEY2, LOC105376314, AC073508.3, ACKR2, CENPW, RMC1, NCAM2, RARA, AC008700.1, PTK6, C11orf71, PNOC, MAP7D1, GTF3C6, PPP1CC, CCT4, LTA4H, COL9A3, TRAPPC3,
RNU6-757P, CNPY4, TUBG1, GLIPR1L2, ZNF697, LRRC52, RALBP1, LAMA5, FBXO8, AC092720.1, GRK3-AS1, ZNF319, ENSG00000154874, ENSG00000258376, MIPEP, RN7SKP92, ENSG00000250692, ANKRD27, P3R3URF, PRDM10, PSMD6, ARL14EP, TMEM186, LLGL2, COA5,
MT-TL2, CDC42BPG, SIGLEC17P, SNORA44, GFOD3P, COPB2, ZMYM4, AFF3, CYTH2, SPATC1, MUC20, EIF4A2, DNAJC7, RNASEL, VAMP5, RBM33-DT, ENSG00000203706, FAABTP, NFIA, OVCH1, DBNL, ANKHD1, KLRC2, HOTAIRM1, KBTBD11-AS1,
LINC01431, ENSG00000214908, RABGAP1L, MIR4531, LOC102546299, SPARC, NUMBL, ENSG00000235775, RNU6-638P, PCSK7, ENSG00000180389, PACC1, AC007029.1, ABLIM1, DHX58, CCND3, SFSWAP, HMHB1, NUP160, STEAP4, NPC2, METTL26, WNT5B, MIR9-3HG, RNA5SP530,
C7orf25, HAS2, GCC2, AL354811.1, SLC34A2, APAF1, ZFYVE26, LYL1, ENSG00000188002, PSMC6, SMYD3, ENSG00000258790, HOXA6, KATNAL1, EEF1AKMT3, GYPA, EED, LOC124904642, PCSK6, NOL8, DNAJC4, PREP, LYN, TMED10, AC010980.1,
ENSG00000224616, ERMAP, LINC02908, LINC00652, MYO10, UBA2, CLDN3, NFAM1, AMMECR1L, TTLL10-AS1, ENSG00000267990, ZNF473, GAS7, STAU1, AP001063.1, GPM6B, RNU4ATAC12P, AC009262.1, CLEC7A, PRKCH, RN7SKP114, CPEB4, UBAP2, TXLNA, ENSG00000280152,
TSNAX-DISC1, ENSG00000267426, MIR4727, REPS2, ZBTB20-AS4, ENSG00000250195, SBF2-AS1, NSMCE1-DT, DTX3L, PLEKHA4, LINC02950, CCL15, ZNF32, GAPDH, AC008764.5, RAD23A, AADACL4, PRCC, ZNF775, ALDH1A3, ABCD1, LINC00460, ZNF800, RASA2-IT1, SPTBN1,
PAM, ENSG00000255835, SLC25A40, TOE1, ZNF594, STK35, IER2, TIAM1, ING5, ESPL1, IFITM2, RGL1, AC112721.2, AC018716.1, ENSG00000175170, KLK2, TMEM237, ENSG00000269021, GPNMB, FASTKD2, CRYBG2, AC118345.1, ERI3, ANXA6, SRPRB,
ZNF274, ZNF385A, WEE2P1, AC135371.1, AC022784.3, AC009812.1, ATF3, ZFAND3, ZNF771, ENSG00000279799, ADAT1, ENSG00000235847, DNAJC11, ENSG00000231188, AJ009632.2, AC005304.3, RNVU1-3, ATP6V0D1, ENSG00000223506, ENSG00000233860, AL109811.4, MIR4251, MBLAC2, CAND1, KIF14,
BBX, SLC9A1, TSPAN18-AS1, LRMDA, RAD9A, AC007686.3, ADGB-DT, POLD2, UBE2E2-DT, SHARPIN, FGD2, VAMP3, ENSG00000280050, PLAUR, RHOA, ALAS1, ENSG00000181222, NHERF1, ENSG00000231758, SLC24A3, COLGALT2, PDE6D, MAGED1, LCMT1-AS1, CCDC200,
HIVEP3, ENSG00000230428, ZNF793-AS1, MIR4448, IGF1, CCDC3, SLC35D4, SRCAP, LINC01278, ZNF852, ZNF84, CYP4F33P, RAP1GDS1, CECR3, GRIPAP1, SPIDR, AURKC, TBC1D24, PPOX, AP006621.1, COCH, AC008686.1, SNRPE, AL355075.3, MIMS2,
OR4D1, NEB, ENSG00000255513, FPGT-TNNI3K, MPC1, BCRP2, PIK3CA, KCNK5, ENSG00000206828, TDRD5, HACL2, TRIM23, MYCNOS, DHRS7, ATP8B1-AS1, HCG18, DAB1, SHISA3, FAM91A1, ENSG00000266561, AC004917.1, COX6CP18, PSMB8, DNAAF8, AF279873.3,
MAP3K12, PPP2R5A, ZNF654, AC092611.2, TNFRSF10A-DT, FASTKD4, LOC105371773, DNAL4, TPM3, BTC, IPO9-AS1, PRIM2, SH3GLB2, USP27X, AL021707.3, RN7SL221P, ADRM1, ANKS6, CBR3-AS1, SYT8, NHSL2, RNF2, KHDC4, CIMAP3, ENSG00000279781,
MTMR3, ENSG00000233268, EME2, PGM2, NMNAT1, GASK1A, ZFAND2A, CYB561D2, MTMR2, TRIM35, C9, ERGIC2, BBOF1, ENSG00000278451, AC104961.1, ECHDC1, COL4A6, RIMKLA, JPH1, NXPE3, RUSF1, TRIOBP, AC133539.1, TIAM2, TTLL6,
LINC01271, N4BP2L1, ENSG00000272679, ZBTB24, ENSG00000224946, ENSG00000250938, PLEKHA7, AP001972.1, RPL7P44, H4C3, MYCBP, ENSG00000247199, ENSG00000279708, SLC66A3, NCS1, PNPT1, VCP, FAM171A1, ANXA5, STAG3, LOC100128362, MGAT5, ENSG00000230521, ENSG00000254670, PNKP,
PIH1D1, ZC3H15, BSN-DT, LINC00972, AC010883.1, MIR3142HG, PSMF1, NGDN, HNRNPUL1, RGMA, CABLES1, FRMPD3, MARCHF4, ENSG00000230138, ENSG00000283352, COQ8B, SEC61G-DT, ENSG00000237074, ZCCHC12, AC025437.5, ZNF93, ENSG00000229758, RHEBL1, ENSG00000275613, GUCY1B2,
HEXIM2, SPAST, CDCA5, IL1RAP, PIGQ, MIR567, AC093334.1, SCARNA17, KCNK6, GRK6, TIPE3, PAX8, MORN2, IRF2BP2, BASP1, CXCR4, ACP4, LOC124905065, BORCS5, FUS, ZDHHC24, COL25A1, AC009743.1, EIF3G, PCMTD1,
AC090679.2, UBE2E1, FAM178B, CHRNA1, ZNF582-DT, PPM1K-DT, TTLL3, CEP192, AC103724.3, ENSG00000213228, MBD1, SMPDL3A, PCLAF, ISCA2, H3P33, SNORD114-31, ENSG00000267334, NDUFV2-AS1, SHOX2, GADD45A, ANKRD1, PMEL, MIR4777, AL023881.1, ARHGEF1,
PPP1R12B, HSD17B11, CNBP, VPS51, BMI1, GIGYF1, LCN8, SRPRA, RPL15, ENSG00000262810, TRPC1, BRD3, ENSG00000221990, EXD3, SAR1B, HSPA6, ZNF224, ITGB2, IMP4, RPPH1, HELZ2, AL157904.1, STRIP1, ZNF20, TMED4,
LIN54, GAPDHP22, FBXL15, RER1, H2BC12, HSPBP1, RNU6-2, RABGAP1L-DT, FIG4, ASGR2, HCFC1R1, H2BC8, STAMBPL1, FER1L4, FBXO24, LUARIS, NDUFB10, LRRC23, DNAJA3, FLVCR1, CYB5R4, ENSG00000257433, TRDD3, RNU6-403P, MAP2,
ENSG00000256966, LINC02815, LOC124900398, PATZ1, ONECUT1, LSM6, SNORA48, CSRNP2, TFAP2A, INTS2, CALCOCO2, DNLZ, ZNF630, ENSG00000213877, TYRO3, AC012358.3, PBLD, FAM86DP, ENSG00000259349, ENSG00000231822, UBE2H, ENSG00000274269, NUP188, DVL3, SREK1,
SLC5A6, TDG, AC005229.4, SSX2IP, SLC7A5, OR6B3, AGO1, INVS, TTYH2, DNAJB12, GREM1, ENSG00000268643, ENSG00000277444, CCNO, AC060766.4, ENSG00000279910, CD274, L3MBTL2, AL008723.2, JAG2, LARP1, RAPGEFL1, EVI5, ENSG00000255790, ABCC3,
NAALAD2, PDE9A, CKAP5, COG2, ZEB1, VSNL1, WASHC3, ZNF221, CISD1, C2CD2L, STEEP1, RPS4XP15, FXYD1, FNDC5, RDUR, RNU6-1291P, RBPJL, RNU6-616P, SDCBP2-AS1, TMPRSS13, SEC24C, P2RY2, RCAN2, UBXN2A, ENSG00000259898,
RPL38, AL121944.1, AC135178.4, TXLNG, FMR1-AS1, ENSG00000273654, ATXN7L3B, CDC42BPA, CHAD, TRUB1, H3-3A, MEF2C-AS1, POMGNT2, ZBTB35, GHRL, ANKRD42, NCSTN, ANXA3, SNORA18, CFD, LINC02289, H2AC20, PPP2R2A, WDR81, TNFSF14,
VMA12, FURIN, C1QTNF1-AS1, ENSG00000213160, CFL2, ATP6V0E2, LENG8, CUEDC1, LINC01012, SRGAP3, ENSG00000268107, ENSG00000227004, WRAP73, ZDHHC5, ALDH3A1, IGLV3-12, FKBP11, LRIG1, CAPN7, SHF, AC105094.1, ATP1A4, LOC105371597, EPG5, NRL,
ZNF589, NUP107, ENSG00000196395, BRD8, CDH20, IFIT2, RFX2-AS1, ENSG00000279907, SLC50A1, TSC22D4, ZMIZ1, LAT2, FIZ1, RIC1, MTSS1, DKC1, TH2LCRR, ANKMY2, DUT, FBXL17, COL23A1, NCOA1, DNAJC1, IGHVII-15-1, MRNIP,
CDAN1, CTSO, OR5AW1P, SRSF6, TIGD3, AP001107.2, ENSG00000233327, PTPN21, DRC3, INTS6L-AS1, ENSG00000267228, RIOX1, AL022324.3, PHRF1, MARCHF1, SLC44A4, AC083843.2, MZF1, AC007384.1, GPC4, MCUR1, H2AC13, ENSG00000280367, AL139350.1, ENSG00000277511

Factor: RUNX2 (RUNX family transcription factor 2)
